Phenotype: hermaphrodite sexual development variant
Species: Caenorhabditis elegans
Database: WormBase phenotype annotations
Description: Genetically hermaphrodite animals exhibit deviations in the sexual program specific to hermaphrodites. In C. elegans, this refers to XX animals that develop as males or intersexuals instead of self-fertile hermaphrodites.
Identifier: WBPhenotype:0001022
Parent terms: is a sex determination variant
Child terms with annotated genes: masculinized (73)

Genes whose perturbation gives this phenotype (4):
- egl-15 (Myoblast growth factor receptor egl-15;receptor protein-tyrosine kinase): (allele) WB:WBVar00089531
- fem-3 (Sex-determination protein fem-3): (allele) WBPaper00000922
- sel-10 (F-box/WD repeat-containing protein sel-10): (allele) WBPaper00001133
- tra-2 (Sex-determining transformer protein 2): (allele) WBPaper00000922; (allele) WBPaper00001037

Further genes annotated to more specific terms (70):
acs-4, atx-2, bud-31, C25D7.19, cacn-1, cap-2, cpb-3, cus-2, cyn-4, D2045.5, ddx-15, dpy-21, dss-1, egl-50, ego-1, F21H12.11, F37C12.14, fbf-1, fbf-2, gld-1, gld-3, H12I13.7, H20J04.6, her-1, ife-3,
ima-3, K09E4.1, let-544, lst-1, mag-1, mdf-1, mdf-2, mog-1, mog-2, mog-3, mog-4, mog-5, mog-7, mtr-4, nasp-1, nasp-2, ncbp-2, nos-2, nos-3, pas-5, pgl-1, prp-17, puf-8, rab-18, rnp-4,
rnp-6, rnp-8, rpn-10, rsr-2, sap-49, sart-3, sdc-1, sdc-2, sdc-3, sex-1, sor-1, tra-1, tra-3, tra-4, trd-1, uaf-1, ufd-2, xol-1, Y65B4A.8, yju-2
